# endosome to plasma membrane protein transport

Organism: Dictyostelium discoideum
Source: Gene Ontology annotations
Aspect: biological process
Evidence codes: IBA biological aspect of ancestor; ISS sequence or structural similarity

The directed movement of proteins from the endosome to the plasma membrane in transport vesicles.

Genes annotated directly (2):
- rab7A (Rab GTPase): involved in, ISS
- vps35 (vacuolar sorting protein 35): involved in, IBA

Identifier: GO:0099638
Parent terms: is a intracellular protein transport; is a endocytic recycling; is a establishment of protein localization to plasma membrane; is a protein localization to plasma membrane
